Relations of Homo sapiens VRTN in curated interaction databases, through Pathway Commons

VRTN interacts with C9orf72 (IntAct/BioGRID) [PMID 32296183]; CCT6B (BioGRID) [PMID 33961781]; CTBP2 (IntAct/BioGRID) [PMID 32296183]; EIF4A3 (IntAct/BioGRID) [PMID 32296183]; FAM90A1 (IntAct/BioGRID) [PMID 32296183]; GATA4 (BioGRID) [PMID 35182466]; KIF14 (BioGRID) [PMID 31586073]; NANOG (BioGRID) [PMID 26687479]; POLR3C (IntAct/BioGRID) [PMID 32296183]; RAB2B (IntAct/BioGRID) [PMID 32296183]; RAB3A (IntAct/BioGRID) [PMID 32296183]; RAB3B (IntAct/BioGRID) [PMID 32296183]; RAB3C (IntAct/BioGRID) [PMID 32296183]; RAB3D (IntAct/BioGRID) [PMID 32296183]; SALL1 (BioGRID) [PMID 33961781]; SALL2 (BioGRID) [PMID 33961781]; SALL3 (BioGRID) [PMID 33961781]; ZHX2 (BioGRID) [PMID 33961781].